# quinolinate biosynthetic process

Organism: Dictyostelium discoideum
Source: Gene Ontology annotations
Aspect: biological process
Evidence codes: IBA biological aspect of ancestor; IEA electronic annotation

The chemical reactions and pathways resulting in the formation of quinolinate, the anion of quinolinic acid, also known as 2,3-pyridinedicarboxylic acid.

Genes annotated directly (3):
- haao (3-hydroxyanthranilate 3,4-dioxygenase): involved in, IBA; IEA
- kmo (kynurenine 3-hydroxylase): involved in, IEA
- kynu (L-kynurenine hydrolase): involved in, IEA

Identifier: GO:0019805
Synonyms: quinolinate anabolism; quinolinate biosynthesis; quinolinate formation; quinolinate synthesis
Parent terms: is a dicarboxylic acid biosynthetic process; is a quinolinate metabolic process; is a pyridine-containing compound biosynthetic process
